GO term: lysophosphatidic acid phosphatase activity
Species: Homo sapiens
Database: Gene Ontology annotations
Description: Catalysis of the reaction: lysophosphatidic acid + H2O = phosphate + monoacylglycerol.
Identifier: GO:0052642
Synonyms: 1-acyl-sn-glycerol 3-phosphatase activity; 2-lysophosphatidate phosphatase activity; LPA phosphatase activity; lysophosphatidate phosphatase activity
Parent terms: is a phosphatase activity
Aspect: molecular function
Evidence codes: IBA biological aspect of ancestor; IDA direct assay; IEA electronic annotation; ISS sequence or structural similarity; TAS traceable author statement

Genes annotated directly (7):
- ACP3 (acid phosphatase 3): enables, IDA PMID:15280042; IEA
- ACP6 (acid phosphatase 6, lysophosphatidic): enables, IDA PMID:10506173; IDA PMID:23807634; TAS; IEA; 1 more
- EPHX2 (epoxide hydrolase 2): enables, IDA PMID:22217705; IDA PMID:22387545; IEA
- PLPP1 (phospholipid phosphatase 1): enables, IEA; ISS
- PLPP4 (phospholipid phosphatase 4): enables, IEA
- PLPP5 (phospholipid phosphatase 5): enables, IEA
- PLPP6 (phospholipid phosphatase 6): enables, IDA PMID:20110354

Shown not to apply (2):
- PLPPR1 (phospholipid phosphatase related 1): enables, ISS
- PLPPR4 (phospholipid phosphatase related 4): enables, IDA PMID:15280885
